Disease: large cell carcinoma
Species: Xenopus laevis
Database: Alliance of Genome Resources disease annotations
Description: A carcinoma that is composed of large, monotonous rounded or overtly polygonal-shaped cells with abundant cytoplasm.
Identifier: DOID:4552
Synonyms: large cell carcinomas
Parent terms: is a carcinoma
Child terms with annotated genes: large cell neuroendocrine carcinoma (2); lung large cell carcinoma (5)
Evidence codes: IEA electronic annotation

Associated genes (6):
- met.L (MET proto-oncogene, receptor tyrosine kinase L homeolog): implicated via orthology, IEA based on MET (Hsa)
- strap.S (serine/threonine kinase receptor associated protein S homeolog): implicated via orthology, IEA based on STRAP (Hsa)
- met.S (MET proto-oncogene, receptor tyrosine kinase S homeolog): implicated via orthology, IEA based on MET (Hsa)
- prkca.L (protein kinase C, alpha L homeolog): implicated via orthology, IEA based on PRKCA (Hsa)
- strap.L (serine/threonine kinase receptor associated protein L homeolog): implicated via orthology, IEA based on STRAP (Hsa)
- prkca.S (protein kinase C, alpha S homeolog): implicated via orthology, IEA based on PRKCA (Hsa)

Further genes annotated to more specific terms (5):
- slc7a5.S (solute carrier family 7 member 5 S homeolog)
- slc7a5.L (solute carrier family 7 member 5 L homeolog)
- chrna5.S (cholinergic receptor nicotinic alpha 5 subunit S homeolog)
- ptpn13.L (protein tyrosine phosphatase non-receptor type 13 L homeolog)
- chrna5.L (cholinergic receptor nicotinic alpha 5 subunit L homeolog)
